# transmembrane transporter activity

Organism: Aspergillus nidulans FGSC A4
Source: Gene Ontology annotations
Aspect: molecular function
Further genes annotated only to more specific terms: 346
Evidence codes: IBA biological aspect of ancestor; IEA electronic annotation

Enables the transfer of a substance, usually a specific substance or a group of related substances, from one side of a membrane to the other.

Genes annotated directly: enables, IBA; IEA (244):
acpA, afoB, alnE, ANIA_00029, ANIA_00332, ANIA_00374, ANIA_00382, ANIA_00473, ANIA_00489, ANIA_00497, ANIA_00498, ANIA_00528, ANIA_00614, ANIA_00732, ANIA_00739, ANIA_00811, ANIA_00856, ANIA_00890, ANIA_00970, ANIA_00993, ANIA_01061, ANIA_01110, ANIA_01185, ANIA_01186, ANIA_01243,
ANIA_01423, ANIA_01457, ANIA_01481, ANIA_01681, ANIA_01691, ANIA_01839, ANIA_02043, ANIA_02196, ANIA_02282, ANIA_02287, ANIA_02321, ANIA_02344, ANIA_02358, ANIA_02372, ANIA_02401, ANIA_02591, ANIA_02613, ANIA_02643, ANIA_02656, ANIA_02675, ANIA_02729, ANIA_02746, ANIA_02794, ANIA_02831, ANIA_02840,
ANIA_02841, ANIA_02864, ANIA_02869, ANIA_02959, ANIA_02962, ANIA_02985, ANIA_03041, ANIA_03066, ANIA_03081, ANIA_03105, ANIA_03160, ANIA_03210, ANIA_03221, ANIA_03237, ANIA_03254, ANIA_03264, ANIA_03270, ANIA_03304, ANIA_03345, ANIA_03347, ANIA_03352, ANIA_03383, ANIA_03398, ANIA_03491, ANIA_03503,
ANIA_03658, ANIA_03722, ANIA_03776, ANIA_03884, ANIA_03985, ANIA_03997, ANIA_04019, ANIA_04097, ANIA_04098, ANIA_04103, ANIA_04106, ANIA_04107, ANIA_04109, ANIA_04119, ANIA_04124, ANIA_04129, ANIA_04180, ANIA_04241, ANIA_04313, ANIA_04378, ANIA_04481, ANIA_04526, ANIA_04817, ANIA_04826, ANIA_05032,
ANIA_05107, ANIA_05140, ANIA_05275, ANIA_05284, ANIA_05291, ANIA_05323, ANIA_05329, ANIA_05369, ANIA_05370, ANIA_05540, ANIA_05545, ANIA_05549, ANIA_05559, ANIA_05628, ANIA_05650, ANIA_05742, ANIA_05763, ANIA_05935, ANIA_05968, ANIA_06019, ANIA_06063, ANIA_06095, ANIA_06277, ANIA_06344, ANIA_06417,
ANIA_06418, ANIA_06429, ANIA_06451, ANIA_06461, ANIA_06477, ANIA_06623, ANIA_06774, ANIA_06778, ANIA_06783, ANIA_06804, ANIA_06871, ANIA_06883, ANIA_06928, ANIA_06934, ANIA_06942, ANIA_07027, ANIA_07112, ANIA_07137, ANIA_07150, ANIA_07167, ANIA_07200, ANIA_07225, ANIA_07295, ANIA_07380, ANIA_07390,
ANIA_07392, ANIA_07466, ANIA_07585, ANIA_07648, ANIA_07779, ANIA_07790, ANIA_07898, ANIA_07936, ANIA_07958, ANIA_07967, ANIA_07972, ANIA_08077, ANIA_08083, ANIA_08089, ANIA_08095, ANIA_08122, ANIA_08198, ANIA_08316, ANIA_08318, ANIA_08342, ANIA_08365, ANIA_08366, ANIA_08416, ANIA_08423, ANIA_08459,
ANIA_08474, ANIA_08502, ANIA_08507, ANIA_08595, ANIA_08610, ANIA_08621, ANIA_08623, ANIA_08726, ANIA_08760, ANIA_08789, ANIA_08814, ANIA_08901, ANIA_08911, ANIA_08934, ANIA_08936, ANIA_08955, ANIA_08983, ANIA_08990, ANIA_08995, ANIA_08996, ANIA_09000, ANIA_09010, ANIA_09291, ANIA_09294, ANIA_09333,
ANIA_09336, ANIA_09392, ANIA_09441, ANIA_09456, ANIA_10013, ANIA_10036, ANIA_10062, ANIA_10075, ANIA_10115, ANIA_10152, ANIA_10207, ANIA_10221, ANIA_10267, ANIA_10286, ANIA_10377, ANIA_10410, ANIA_10428, ANIA_10487, ANIA_10662, ANIA_10720, ANIA_10812, ANIA_10845, ANIA_10905, ANIA_10920, ANIA_10951,
ANIA_10958, ANIA_10972, ANIA_11087, ANIA_11092, ANIA_11103, ANIA_11116, ANIA_11120, ANIA_11153, ANIA_11211, ANIA_12082, apdF, atnC, ausY, fcyB, hxnP, mfs56, mirB, mirD, sit2

Genes annotated directly: enables, IEA (197):
ANIA_03261, ANIA_07866, ANIA_07147, ANIA_08400, ANIA_02598, ANIA_08538, atg22-2, ANIA_02707, ANIA_04316, ANIA_11365, ANIA_03143, ANIA_07119, ANIA_00547, ANIA_09169, ANIA_07351, ANIA_08127, ANIA_08495, ANIA_01506, ANIA_06805, ANIA_04150, ANIA_05596, ANIA_02614, mch1, ANIA_07088, ANIA_02466,
ANIA_07938, ANIA_05917, ANIA_10669, ANIA_04148, ANIA_03479, crnA, ANIA_02625, ANIA_04590, ANIA_04152, ANIA_02814, ANIA_07955, ANIA_03301, ANIA_06923, ANIA_03515, sit1, ANIA_01577, ANIA_06848, ANIA_01797, ANIA_02974, ANIA_08448, ANIA_11029, ANIA_07729, ANIA_11167, ANIA_08084, ANIA_08464,
ANIA_00418, ANIA_06348, ANIA_04630, ANIA_03233, ANIA_04277, ANIA_00208, ANIA_07021, ANIA_05067, ANIA_09379, ANIA_11196, ANIA_09173, ANIA_02958, ANIA_06703, ANIA_02663, ANIA_05551, ANIA_04628, ANIA_01830, ANIA_03115, ANIA_05304, ANIA_00660, ANIA_00233, ANIA_05104, ANIA_07243, ANIA_07557, ANIA_05236,
ANIA_03204, ANIA_08903, ANIA_01276, ANIA_10862, ANIA_09184, ANIA_08972, ANIA_08394, hxt8, ANIA_05734, ANIA_07667, ANIA_08112, ANIA_02544, ANIA_01489, qutD, ANIA_10825, ANIA_09494, ANIA_07344, ANIA_04101, ANIA_02665, ANIA_01631, ANIA_04640, ANIA_02531, ANIA_09165, ANIA_08647, ANIA_02585,
ANIA_03232, ANIA_04173, ANIA_07796, ANIA_04337, ANIA_01427, ANIA_08889, ANIA_08768, ANIA_07240, ANIA_00501, fmqE, ANIA_03888, ANIA_06669, ANIA_11037, ANIA_04482, ANIA_10692, ANIA_01766, ANIA_07067, ANIA_03357, ANIA_07138, ANIA_04772, ANIA_06831, ANIA_05860, ANIA_09295, ANIA_02560, ANIA_09472,
ANIA_08340, ANIA_08912, ANIA_09370, ANIA_09289, ANIA_07373, ANIA_01865, ANIA_08737, ANIA_09393, ANIA_02783, ANIA_06811, ANIA_03990, ANIA_02601, ANIA_10332, ANIA_00938, ANIA_03408, ANIA_01073, ANIA_01724, mfsA, ANIA_10891, ANIA_02584, ANIA_02368, ANIA_10321, mirA, ANIA_10658, uapC,
ANIA_01145, ANIA_08915, ANIA_00217, ANIA_08347, ANIA_04374, ANIA_03836, ANIA_03199, ANIA_06387, ANIA_10861, uapA, ANIA_05263, ANIA_08467, ANIA_05029, ANIA_06454, ANIA_05198, ANIA_10666, ANIA_04478, ANIA_09490, ANIA_07097, ANIA_00601, ANIA_08993, ANIA_00250, ANIA_11209, ANIA_03195, mirC,
ANIA_00713, ANIA_06098, ANIA_01612, ANIA_00469, ANIA_00399, ANIA_05656, ANIA_10319, ANIA_01889, ANIA_06381, ANIA_00201, ANIA_09300, ANIA_02465, ANIA_02475, ANIA_08499, ANIA_06412, ANIA_03498, ANIA_06834, ANIA_05050, ANIA_01109, ANIA_04621, azgA, ANIA_03220

Genes annotated directly: enables, IBA (28):
- alcS
- amcA (protein amc-1)
- ANIA_00066 (putative mitochondrial oxaloacetate transporter (Oac))
- ANIA_00218 (anion exchange family protein)
- ANIA_00366 (uncharacterized protein)
- ANIA_00581 (MATE family efflux transporter)
- ANIA_00789 (uncharacterized protein)
- ANIA_01472 (tellurite-resistance/dicarboxylate transporter family protein)
- ANIA_01647 (uncharacterized protein)
- ANIA_01876 (putative DUF21 and CBS domain protein (Mam3))
- ANIA_01917 (protein dicB)
- ANIA_02173 (calcium-binding mitochondrial carrier protein)
- ANIA_02232 (OSTA/TMEM184 family protein)
- ANIA_03665 (sulfate transporter family protein)
- ANIA_04157 (uncharacterized protein)
- ANIA_04352 (putative mitochondrial carrier protein)
- ANIA_05103 (putative mitochondrial carrier protein)
- ANIA_06757 (uncharacterized protein)
- ANIA_06770 (uncharacterized protein)
- ANIA_06870 (MATE family efflux transporter)
- ANIA_07317 (acetate uptake transporter family protein)
- ANIA_07443 (transient receptor potential ion channel family protein)
- ANIA_07797 (tellurite-resistance/dicarboxylate transporter family protein)
- ANIA_08352 (uncharacterized protein)
- ANIA_08390 (putative plasma membrane ammonium transporter (Ato3))
- ANIA_09382 (uncharacterized protein)
- ANIA_10445 (sideroflexin family transporter)
- ANIA_10686 (putative mitochondrial carrier protein)

Identifier: GO:0022857
Parent terms: is a transporter activity
Child terms with annotated genes: amine transmembrane transporter activity (1); water transmembrane transporter activity (5); monoatomic ion transmembrane transporter activity (275); molybdate ion transmembrane transporter activity (1); antimonite transmembrane transporter activity (1); arsenite transmembrane transporter activity (1); chromate transmembrane transporter activity (2); nitrate transmembrane transporter activity (3); nitrite transmembrane transporter activity (2); carbohydrate transmembrane transporter activity (95); polyol transmembrane transporter activity (8); amino acid transmembrane transporter activity (70); polyamine transmembrane transporter activity (6); urea transmembrane transporter activity (4); nucleobase transmembrane transporter activity (6); efflux transmembrane transporter activity (4); iron chelate transmembrane transporter activity (4); organophosphate ester transmembrane transporter activity (22); quaternary ammonium group transmembrane transporter activity (2); nucleobase-containing compound transmembrane transporter activity (23); passive transmembrane transporter activity (51); active transmembrane transporter activity (258); macromolecule transmembrane transporter activity (12); oligopeptide transmembrane transporter activity (10); xenobiotic transmembrane transporter activity (2); carboxylic acid transmembrane transporter activity (62); modified amino acid transmembrane transporter activity (5); vitamin transmembrane transporter activity (5); queuine transmembrane transporter activity (1); lipid transmembrane transporter activity (5); azole transmembrane transporter activity (20); carbohydrate derivative transmembrane transporter activity (20); sulfur compound transmembrane transporter activity (16); salt transmembrane transporter activity (1); peptide transmembrane transporter activity (1)
